SS18 (Homo sapiens): relations recorded in curated interaction databases

SS18 interacts with ACTB (IntAct) [PMID 23540691]; ACTC1 (BioGRID) [PMID 24981860]; ACTG1 (BioGRID) [PMID 35271311]; ACTL6A (IntAct/BioGRID/HPRD) [PMID 11734557, 24981860, 26186194, 28514442, 33961781]; ACTL6B (IntAct/BioGRID) [PMID 26186194, 28514442, 33961781]; ARID1A (IntAct/BioGRID) [PMID 23540691, 24981860, 26186194, 26344197, 28514442, 29374058 and 3 more]; ARID1B (IntAct/BioGRID) [PMID 24981860, 26186194, 26344197, 28514442, 33961781]; ARID2 (IntAct/BioGRID) [PMID 24981860, 26186194, 28514442, 33961781]; ATF1 (BioGRID) [PMID 30962207]; ATF2 (IntAct/BioGRID) [PMID 22439931]; BCL7A (IntAct/BioGRID) [PMID 24981860, 26186194, 28514442, 33961781]; BCL7B (IntAct/BioGRID) [PMID 24981860, 26186194, 28514442, 33961781]; BCL7C (IntAct/BioGRID) [PMID 24981860, 26186194, 26344197, 28514442, 33961781]; BICRA (IntAct/BioGRID) [PMID 24981860, 26186194, 28514442, 29374058, 33961781]; BRD3 (BioGRID) [PMID 31753913]; BRD7 (BioGRID) [PMID 24981860]; BRD9 (IntAct/BioGRID) [PMID 24981860, 26186194, 28514442, 29374058, 33961781]; CBX1 (BioGRID) [PMID 35271311]; CDKN1A (IntAct/BioGRID) [PMID 26496610]; CNOT2 (IntAct) [PMID 20195357]; CST11 (BioGRID) [PMID 19081178]; CUL3 (IntAct/BioGRID) [PMID 21145461]; DDIT3 (BioGRID) [PMID 30962207]; DPF1 (IntAct/BioGRID) [PMID 24981860, 26186194, 28514442, 33961781]; DPF2 (IntAct/BioGRID) [PMID 23540691, 24981860, 26186194, 26344197, 28514442, 33961781].
SS18 interacts with DPF3 (IntAct/BioGRID) [PMID 24981860, 26186194, 28514442, 33961781]; EED (BioGRID) [PMID 22439931]; EIF3A (IntAct) [PMID 20195357]; ELAVL1 (BioGRID) [PMID 19322201]; ELF5 (IntAct/BioGRID) [PMID 35140242]; EP300 (BioGRID/HPRD) [PMID 11030627]; ERG (IntAct/BioGRID) [PMID 35140242]; ETV4 (IntAct/BioGRID) [PMID 35140242]; EZH2 (BioGRID) [PMID 22439931]; FLI1 (BioGRID) [PMID 30962207]; FOS (IntAct/BioGRID) [PMID 35140242]; FUS (BioGRID) [PMID 30962207]; GATA2 (IntAct/BioGRID) [PMID 35140242]; GATA4 (BioGRID) [PMID 35182466]; GCM1 (IntAct/BioGRID) [PMID 35140242]; GRB2 (IntAct/BioGRID) [PMID 20936779]; H3-3A (HPRD) [PMID 11591653]; H3-3B (HPRD) [PMID 11591653]; HDAC1 (BioGRID) [PMID 22439931]; HDAC2 (BioGRID) [PMID 22439931]; HNF4A (IntAct/BioGRID) [PMID 35140242]; IRF1 (IntAct/BioGRID) [PMID 35140242]; IRF4 (IntAct/BioGRID) [PMID 35140242]; JUN (IntAct) [PMID 20195357]; KLF3 (IntAct/BioGRID) [PMID 35140242].
SS18 interacts with KLF5 (IntAct/BioGRID) [PMID 35140242]; LHX2 (IntAct/BioGRID) [PMID 35140242]; LIN28A (IntAct) [PMID 34816099]; LRP8 (IntAct) [PMID 20195357]; MDC1 (IntAct) [PMID 29656893]; MLLT10 (BioGRID/HPRD) [PMID 11423977]; MYC (BioGRID) [PMID 35013218]; MYCN (BioGRID) [PMID 35013218]; MYOD1 (IntAct/BioGRID) [PMID 35140242]; NEFM (IntAct/BioGRID) [PMID 26496610]; NFKBID (IntAct/BioGRID) [PMID 25416956, 31515488]; NOP58 (IntAct) [PMID 20195357]; NR3C1 (BioGRID) [PMID 31182584]; PAX7 (IntAct/BioGRID) [PMID 35140242]; PBRM1 (BioGRID) [PMID 24981860]; PHF10 (IntAct/BioGRID) [PMID 24981860, 26186194, 28514442, 33961781]; PTPRR (BioGRID) [PMID 33961781]; RAB5C (IntAct/BioGRID) [PMID 26496610]; RBM14 (BioGRID) [PMID 16227627]; RIGI (BioGRID) [PMID 32513696]; SMARCA2 (IntAct/BioGRID/HPRD) [PMID 10072425, 11274403, 14603256, 22439931, 24981860, 26186194 and 4 more]; SMARCA4 (IntAct/BioGRID/HPRD) [PMID 11734557, 14603256, 23540691, 24981860, 26186194, 26344197 and 5 more]; SMARCA5 (BioGRID) [PMID 22439931]; SMARCB1 (IntAct/BioGRID/HPRD) [PMID 11734557, 23540691, 24981860, 26186194, 26344197, 28514442 and 4 more]; SMARCC1 (IntAct/BioGRID/HPRD) [PMID 11734557, 23540691, 24981860, 26186194, 26344197, 28514442 and 1 more].
SS18 interacts with SMARCC2 (IntAct/BioGRID/HPRD) [PMID 11734557, 23540691, 24981860, 26186194, 26344197, 28514442 and 1 more]; SMARCD1 (IntAct/BioGRID/HPRD) [PMID 11734557, 20305087, 24981860, 26186194, 26344197, 28514442 and 2 more]; SMARCD2 (IntAct/BioGRID) [PMID 24981860, 26186194, 26344197, 28514442, 33961781, 35271311]; SMARCD3 (IntAct/BioGRID) [PMID 24981860, 26186194, 28514442, 33961781]; SMARCE1 (IntAct/BioGRID/HPRD) [PMID 11734557, 24981860, 26186194, 26344197, 28514442, 33961781 and 1 more]; SOX17 (IntAct/BioGRID) [PMID 35140242]; SOX2 (IntAct/BioGRID) [PMID 35140242]; SP7 (IntAct/BioGRID) [PMID 35140242]; SS18L1 (BioGRID) [PMID 24981860]; SSX1 (HPRD) [PMID 11734557]; STK11IP (BioGRID) [PMID 24981860]; SUZ12 (BioGRID) [PMID 22439931]; SYNCRIP (IntAct/BioGRID) [PMID 26496610]; TBXT (IntAct/BioGRID) [PMID 35140242]; TLE1 (BioGRID) [PMID 22439931]; TRIM31 (BioGRID) [PMID 34650049]; TTC14 (IntAct) [PMID 20195357]; UBQLN2 (BioGRID) [PMID 33277362]; YWHAG (BioGRID) [PMID 16223726]; ZRANB1 (BioGRID) [PMID 35944360].
SS18 is in a complex with ACTB (IntAct) [PMID 9843504, 11790558, 12620226, 14681455, 23644491, 28408647 and 3 more]; ACTL6A (IntAct) [PMID 9843504, 11790558, 12620226, 14681455, 23644491, 28408647 and 3 more]; ACTL6B (IntAct) [PMID 9843504, 11790558, 12620226, 14681455, 23644491, 28408647 and 3 more]; BCL7A (IntAct) [PMID 9843504, 11790558, 12620226, 14681455, 23644491, 28408647 and 3 more]; BCL7B (IntAct) [PMID 9843504, 11790558, 12620226, 14681455, 23644491, 28408647 and 3 more]; BCL7C (IntAct) [PMID 9843504, 11790558, 12620226, 14681455, 23644491, 28408647 and 3 more]; BICRA (IntAct) [PMID 9843504, 11790558, 12620226, 14681455, 23644491, 28408647 and 3 more]; BICRAL (IntAct) [PMID 9843504, 11790558, 12620226, 14681455, 23644491, 28408647 and 3 more]; BRD9 (IntAct) [PMID 9843504, 11790558, 12620226, 14681455, 23644491, 28408647 and 3 more]; SMARCA2 (IntAct) [PMID 9843504, 11790558, 12620226, 14681455, 23644491, 28408647 and 3 more]; SMARCA4 (IntAct) [PMID 9843504, 11790558, 12620226, 14681455, 23644491, 28408647 and 3 more]; SMARCC1 (IntAct) [PMID 9843504, 11790558, 12620226, 14681455, 23644491, 28408647 and 3 more]; SMARCD1 (IntAct) [PMID 9843504, 11790558, 12620226, 14681455, 23644491, 28408647 and 3 more].